Organism: Homo sapiens
Source: Enrichr library DisGeNET
Set type: genes associated with a disease
Resource: https://www.disgenet.org

Genes (12):
ANOS1 CHD7 FGFR1 FLRT3 GNRH1 GNRHR KISS1R KLB SEMA3A SEMA7A TAC3 TACR3

Set: Congenital hypogonadotropic hypogonadism
